Organism: Macaca mulatta
Source: Gene Ontology annotations
Aspect: molecular function
Evidence codes: IBA biological aspect of ancestor; IEA electronic annotation

Genes annotated directly (1):
- TNFRSF10B: enables, IBA; IEA

GO term: TRAIL receptor activity
Combining with the ligand TRAIL (tumor necrosis factor-related apoptosis-inducing ligand) and transmitting the signal from one side of the plasma membrane to the other to initiate apoptotic cell death.
Identifier: GO:0036463
Synonyms: tumor necrosis factor-related apoptosis-inducing ligand receptor
Parent terms: is a death receptor activity
